Organism: Escherichia coli K-12
Source: Gene Ontology annotations
Aspect: biological process
Evidence codes: IDA direct assay; IEA electronic annotation; IMP mutant phenotype; NAS non-traceable author statement

Genes annotated directly (4):
- araE (arabinose:H(+) symporter): acts upstream of or within, IDA PMID:6282256; IMP PMID:6282256
- araG (arabinose ABC transporter ATP binding subunit): involved in, NAS PMID:2656640
- araF (arabinose ABC transporter periplasmic binding protein): involved in, NAS PMID:2656640; IEA
- araH (arabinose ABC transporter membrane subunit): involved in, NAS PMID:2656640

Complexes and other annotated entities (1):
- Arabinose ABC transporter complex: involved in, NAS PMID:2656640

GO term: L-arabinose transmembrane transport
The process in which L-arabinose, the L-enantiomer of arabinose, is transported across a lipid bilayer, from one side of a membrane to the other.
Identifier: GO:0042882
Parent terms: is a arabinose transmembrane transport
